# COWDEN SYNDROME

Organism: Homo sapiens
Source: Enrichr library ClinVar 2025
Set type: genes associated with a disease
Resource: https://www.ncbi.nlm.nih.gov/clinvar/

Genes (9):
KLLN, MLDHR, PTEN, SEC23B, AKT1, PIK3CA, SDHD, SDHC, SDHB
